Organism: Bos taurus
Source: Gene Ontology annotations
Aspect: molecular function
Evidence codes: IEA electronic annotation; ISS sequence or structural similarity

Genes annotated directly (1):
- SLC39A11 (solute carrier family 39 member 11): enables, ISS

Genes annotated directly: enables, IEA (5):
- SLC31A2 (solute carrier family 31 member 2)
- ATP7A (ATPase copper transporting alpha)
- SLC31A1 (solute carrier family 31 member 1)
- ATP7B (ATPase copper transporting beta)
- SLC46A3 (solute carrier family 46 member 3)

GO term: copper ion transmembrane transporter activity
Enables the transfer of copper (Cu) ions from one side of a membrane to the other.
Identifier: GO:0005375
Parent terms: is a transition metal ion transmembrane transporter activity
Child terms with annotated genes: P-type monovalent copper transporter activity (2)
